Gene list: NCIH1048
Species: Homo sapiens
Database: Harmonizome dataset CCLE Cell Line Gene Mutation Profiles
Description: disease: carcinoma; small cell lung cancer (lung primary) (Cell Line Ontology, CLO_0007979)
Set type: cell line
Association: gene-cell line associations by mutation of gene in cell line
Measurement: gene mutation by hybrid capture sequencing

Genes (140):
ADAM22, RAPGEF2, ITPR2, OMD, HDAC2, FN1, ITK, TNIK, STAT5A, PORCN, CSF3R, BRD3, WDHD1, GRK1, NRAS, TOP2A, EPS15, HNF1A, STK31, EP300, FLI1, AKAP12, RB1, CNTN6, RGL2,
NPR1, NCKIPSD, TTN, INSRR, BCR, MAPKBP1, HSPB1, EWSR1, PSIP1, CILK1, HDAC4, BCL3, EPHB6, MAMDC4, BUB1B, NR1H2, PTK6, VEGFC, HIPK2, TNKS2, CDK8, MAP3K1, KMT2C, NLRP3, XPA,
LRRC2, AAK1, CLTCL1, CTNNA2, RAP1GDS1, MAP2K6, BIRC6, OR4E2, MAP3K14, RPS6KA3, LRRK1, LRRK2, CASP4, NUMA1, NCAPD3, EPHA6, MTCL1, NCAM1, PIK3CA, RECQL4, PAX3, ILK, AKAP9, CTBP2, KAT6B,
RPS6KL1, PDGFRA, ELK1, NRK, TNFSF10, SACS, FMN2, ZMYM2, ARHGAP29, HECW1, ROBO2, CREBBP, MAML3, MSI2, TPR, TLN1, TYRO3, VPS13B, PRKCQ, ARHGEF10, NEK3, TRPM8, PTEN, SSU72, MAPKAPK2,
EIF4E, HOXA11, TGFBR2, PIK3C2G, BAX, MLLT3, TP53, ABI1, TRPS1, ALPK2, CXCR4, PRKDC, BRD2, PRKD3, LRRC7, TRRAP, TRIM67, TEX14, COL3A1, ATIC, NEK11, FLNC, PIP4K2C, ADAM28, CARD14,
ROBO1, PRKCZ, CNTN5, NUP214, PRKCA, P2RX7, ALPK1, URB2, GUCY2C, ETV1, GRIA3, GLI1, UBE3B, RBPJ, TGFB2
